Disease: Currarino syndrome
Species: Xenopus laevis
Database: Alliance of Genome Resources disease annotations
Description: A syndrome characterized by anorectal malformations, a presacral mass, and partial sacral agenesis with intact first sacral vertebra that has material basis in heterozygous mutation in HLXB9 on chromosome 7q36.3.
Identifier: DOID:0111546
Synonyms: Currarino triad
Parent terms: is a autosomal dominant disease; is a syndrome; is a syringomyelia; is a Digestive System Abnormalities
Evidence codes: IEA electronic annotation

Associated genes (2):
- mnx1.S (motor neuron and pancreas homeobox 1 S homeolog): implicated via orthology, IEA based on MNX1 (Hsa)
- mnx1.L (motor neuron and pancreas homeobox 1 L homeolog): implicated via orthology, IEA based on MNX1 (Hsa)
